# neuropilin signaling pathway

Organism: Sus scrofa
Source: Gene Ontology annotations
Aspect: biological process
Evidence codes: IEA electronic annotation

The series of molecular signals initiated by an extracellular ligand binding to a neuropilin protein on the surface of a target cell, and ending with the regulation of a downstream cellular process, e.g. transcription.

Genes annotated directly (3):
- CDC42 (cell division cycle 42): involved in, IEA
- NRP1 (neuropilin 1): involved in, IEA
- ABL1 (ABL proto-oncogene 1, non-receptor tyrosine kinase): involved in, IEA

Identifier: GO:0038189
Synonyms: Npn signaling
Parent terms: is a cell surface receptor signaling pathway
Child terms with annotated genes: VEGF-activated neuropilin signaling pathway (1)
